Organism: Rattus norvegicus
Source: miEAA, GO Annotations indirect mature

microRNAs (2):
rno-miR-93-5p, rno-miR-290

microRNA set: regulation of dendritic spine morphogenesis (GO:0061001)
